Organism: Saccharomyces cerevisiae
Source: YeastEnrichr library KEGG 2019
Set type: genes taking part in a curated pathway

Genes (170):
RPL3, RPL6A, MRPS28, RPL6B, RPL15A, RPL33B, RPL9B, RPL13A, RPL42A, RPS6A, RPS4B, MRPL24, RPS14B, RPS27A, MRPS18, RPS9B, RPP1B, RLP24, RPS10B, MRPS5, RPS30A, RPL19A, RPS3, RPL1B, MRP2,
RPL8A, RPS2, RPL12A, RPS31, RPS21A, RPS1A, RPL34A, RPS22A, RPL23A, RPS11A, RPS8B, RPS7A, RPL34B, RSM18, RPL31B, RPS0A, RPS15, MRPS16, RPL11A, MRPS17, RPL32, RPS26A, RPS4A, RPS1B, RTC6,
RPL14B, RPL39, RPS9A, RPL38, RPS28A, RPL24A, MRPL6, RPL43B, MRPL10, RPL22B, RPS23A, RPL12B, RPS30B, RPS23B, RPS18B, RPL20B, RPL41A, RPL13B, RPL42B, RPL26B, 21S_RRNA, RPL18B, RPS25B, RPP2A, MRP4,
MRP17, RPP2B, RPS14A, RPL8B, RPL22A, RPS13, RPS21B, RPL17A, RPS11B, RPS0B, MRPS12, RPL29, SWS2, MRPL19, RPS24B, RPS8A, MRPS9, RPS22B, RPL19B, 15S_RRNA, RPS19A, RPL35B, RPL30, RPL31A, RPL41B,
RPS26B, MRPL32, YML6, RPL17B, RPS19B, RPL1A, MRP20, MRPL9, RPL33A, RPL16B, MRPL40, RPL21A, RPS28B, RPL21B, RPS16B, RPS20, RPL11B, RPL23B, RPS24A, RPL15B, RPS29A, RPL24B, RPS25A, RPL40B, RPS17B,
RPP1A, RPS12, RPL36B, MRPL11, RPL37B, RPL2A, RLP7, RPS16A, RPL43A, MRPL23, RPS7B, RPL27A, RPL28, RPL9A, MRX14, RPL35A, RPS17A, RPS10A, RPL36A, RPP0, RPS5, RPL10, RPL20A, RPL27B, RPL7B,
RPS27B, RPL25, RSM10, RPL14A, RPL4A, MRPL7, RPL18A, RPL37A, RPS29B, RPL5, RPL7A, RPS18A, RPL4B, RPS6B, RPL16A, RPL40A, RPL26A, RSM7, MNP1, RPL2B

Set: Ribosome
